Kinase: AurB/Aurkb
Species: Mus musculus
Database: PTMsigDB
Category: kinase substrate sites curated by PhosphoSitePlus

Substrates and sites (7):
- Ndc80 (NDC80 kinetochore complex component): S55
- P68433: S10; S28
- Vim (vimentin): S73; S65; S87; S7; S25; S39; S66; S47
- Sgo2a (shugoshin 2A): T521; T600
- Casp2 (caspase 2): S384
- P84244: S10
- Krt5 (keratin 5): S31
